Phenotype: abnormal mesonephros morphology
Species: Mus musculus
Database: Mouse Genome Informatics, Mammalian Phenotype annotations of single-gene genotypes
Description: any structural anomaly of the excretory organ of the embryo, collective Wolffian tubules, which forms the urogenital fold from which the reproductive organs develop
Identifier: MP:0008487
Synonyms: abnormal middle kidney; abnormal primitive kidney; abnormal Wolffian body morphology
Parent terms: is a abnormal embryonic tissue morphology
Child terms with annotated genes: abnormal Mullerian duct morphology (47); abnormal Wolffian duct morphology (42)

Genes whose perturbation gives this phenotype (10):
- Pax2 (paired box 2): Pax2<tm1Pgr>/Pax2<tm1Pgr> PMID:8575306
- Osr1 (odd-skipped related transcription factor 1): Osr1<tm1Jian>/Osr1<tm1Jian> PMID:16223478; Osr1<tm1Jian>/Osr1<tm1Jian> PMID:16790474
- Ret (ret proto-oncogene): Ret<tm1Cos>/Ret<tm1Cos> PMID:8674430
- Mecom (MDS1 and EVI1 complex locus): Mecom<tm1Mmor>/Mecom<tm1Mmor> PMID:9256345
- Mycn (Mycn proto-oncogene, bHLH transcription factor): Mycn<tm1Fwa>/Mycn<tm1Fwa> PMID:1459450; Mycn<tm1Par>/Mycn<tm1Par> PMID:1459449
- Esr1 (estrogen receptor 1 (alpha)): Esr1<tm1Ksk>/Esr1<tm1Ksk> PMID:11014235
- Ilk (integrin linked kinase): Ilk<tm9.1Ref>/Ilk<tm9.1Ref> PMID:19829382
- Foxc1 (forkhead box C1): Foxc1<ch>/Foxc1<ch> PMID:10704385; Foxc1<tm1Blh>/Foxc1<tm1Blh> PMID:16412416; Foxc1<ch>/Foxc1<ch> PMID:5500588
- Gata3 (GATA binding protein 3): Gata3<tm1.2Mbu>/Gata3<tm1.2Mbu> PMID:16319112
- Cyp26a1 (cytochrome P450, family 26, subfamily a, polypeptide 1): Cyp26a1<tm1.1Ptk>/Cyp26a1<tm1.1Ptk> PMID:11157778

Further genes annotated to more specific terms (62):
- 1700067K01Rik (RIKEN cDNA 1700067K01 gene)
- Actn4 (actinin alpha 4)
- Adamts3 (ADAM metallopeptidase with thrombospondin type 1 motif 3)
- Adcy9 (adenylate cyclase 9)
- Aldh1a2 (aldehyde dehydrogenase family 1, subfamily A2)
- Amer1 (APC membrane recruitment 1)
- Amhr2 (anti-Mullerian hormone type 2 receptor)
- Anks6 (ankyrin repeat and sterile alpha motif domain containing 6)
- Ar (androgen receptor)
- Atp11a (ATPase, class VI, type 11A)
- Auts2 (autism susceptibility candidate 2)
- B9d2 (B9 protein domain 2)
- Bmp4 (bone morphogenetic protein 4)
- Brd2 (bromodomain containing 2)
- Cbx6 (chromobox 6)
- Cfap53 (cilia and flagella associated protein 53)
- Chst11 (carbohydrate sulfotransferase 11)
- Chtop (chromatin target of PRMT1)
- Cirsr (corepressor of RBPJ and splicing regulator)
- Cmip (c-Maf inducing protein)
- Cpt2 (carnitine palmitoyltransferase 2)
- Crim1 (cysteine rich transmembrane BMP regulator 1)
- Dbn1 (drebrin 1)
- Dlg1 (discs large MAGUK scaffold protein 1)
- Ehbp1l1 (EH domain binding protein 1-like 1)
- Emx2 (empty spiracles homeobox 2)
- Fgf10 (fibroblast growth factor 10)
- Flvcr2 (feline leukemia virus subgroup C cellular receptor 2)
- Fut8 (fucosyltransferase 8)
- Gas2l2 (growth arrest-specific 2 like 2)
- Gfra1 (glial cell line derived neurotrophic factor family receptor alpha 1)
- Greb1l (growth regulation by estrogen in breast cancer-like)
- H13 (histocompatibility 13)
- Inhba (inhibin beta-A)
- Kifbp (kinesin family binding protein)
- Lamc1 (laminin, gamma 1)
- Lhfpl2 (lipoma HMGIC fusion partner-like 2)
- Ltap1 (lipid transport auxiliary protein 1)
- Lzts2 (leucine zipper, putative tumor suppressor 2)
- Morc2a (microrchidia 2A)
- Mybphl (myosin binding protein H-like)
- Myo9a (myosin IXa)
- Npat (nuclear protein in the AT region)
- Nxn (nucleoredoxin)
- Pax8 (paired box 8)
- Pdzk1 (PDZ domain containing 1)
- Polb (polymerase (DNA directed), beta)
- Psph (phosphoserine phosphatase)
- Rala (Ras like proto-oncogene A)
- Rpgrip1l (Rpgrip1-like)
- Sh3pxd2a (SH3 and PX domains 2A)
- Slc25a20 (solute carrier family 25 (mitochondrial carnitine/acylcarnitine translocase), member 20)
- Ssr2 (signal sequence receptor, beta)
- Tcf7l2 (transcription factor 7 like 2, T cell specific, HMG box)
- Tent5c (terminal nucleotidyltransferase 5C)
- Traf6 (TNF receptor-associated factor 6)
- Trim45 (tripartite motif-containing 45)
- Wnt4 (WNT family member 4)
- Wnt7a (WNT family member 7A)
- Wnt9b (WNT family member 9B)
- Xpnpep1 (X-prolyl aminopeptidase (aminopeptidase P) 1, soluble)
- Zmynd11 (zinc finger, MYND domain containing 11)
